Organism: Homo sapiens
Source: Human Phenotype Ontology gene annotations

Genes with this phenotype in their diseases (2):
- ITGA3 (integrin subunit alpha 3): epidermolysis bullosa, junctional 7, with interstitial lung disease and nephrotic syndrome (OMIM:614748)
- OPA1 (OPA1 mitochondrial dynamin like GTPase): mitochondrial DNA depletion syndrome 14 (OMIM:621481, 1/1)

Further genes annotated to more specific terms (1):
- CRELD1 (CRELD disulfide isomerase 1)

Phenotype: Respiratory acidosis
Acidosis because of respiratory retention of carbon dioxide.
Identifier: HP:0005972
Parent terms: is a Acidosis
Child terms with annotated genes: Chronic respiratory acidosis (1)
